ascus epiplasm
Schizosaccharomyces pombe, Gene Ontology annotations

Ascus cytoplasm that is not packaged into ascospores.

Identifier: GO:0072324
Parent terms: is a cellular anatomical structure
Aspect: cellular component
Evidence codes: EXP inferred from experiment; IDA direct assay; IEA electronic annotation; ISS sequence or structural similarity

Genes annotated directly (8):
- eng2 (endo-1,3(4)-beta-glucanase): is active in, IDA PMID:19542306 | located in, IEA
- wtf13 (wtf meiotic drive antidote Wtf13;wtf meiotic drive poison Wtf13): located in, EXP PMID:30475921; IEA
- agn2 (glucan endo-1,3-alpha-glucosidase Agn2): is active in, IDA PMID:19542306 | located in, EXP PMID:15194814; IEA
- cmk2 (MAPK-activated protein kinase Cmk2): is active in, IDA PMID:12589433 | located in, IEA
- apc14 (anaphase-promoting complex subunit Apc14): located in, EXP PMID:12786945; IEA
- wtf4 (wtf meiotic drive antidote Wtf4;wtf meiotic drive poison Wtf4): is active in, IDA PMID:28631612 | located in, ISS; IEA
- wtf19 (wtf meiotic drive antidote Wtf19;wtf meiotic drive poison Wtf19): located in, ISS; IEA
- wtf23 (wtf meiotic drive antidote Wtf23;wtf meiotic drive poison Wtf23): located in, ISS; IEA
